# retrograde transport, endosome to Golgi (GO:0042147)

Organism: Caenorhabditis elegans
Source: WormEnrichr library GO Biological Process GeneRIF Predicted zscore
Set type: genes predicted for the term from their co-expression with genes already linked to it

Genes (199):
copb-2, eelo-2, rpl-4, scpr-1, copa-1, lst-6, wdfy-3, nhl-2, ctps-1, pezo-1, hsp-90, mars-1, F48E8.4, rbc-2, vps-54, uso-1, larp-1, copd-1, farl-11, daf-8, klf-1, hpo-11, B0546.3, gex-3, M04F3.5,
ttc-7, pad-1, gpdh-3, fln-1, eef-2, ptc-1, scyl-1, gon-2, K04C2.2, tsn-1, imph-1, tag-77, T14B4.1, pld-1, rbc-1, clk-2, hum-2, epg-5, gop-1, aars-1, Y71G12B.13, vars-1, ubr-4, mask-1, tsg-101,
F44E7.4, R06F6.8, vab-1, agef-1, skn-1, psme-4, clh-5, kdin-1, ilcr-2, bris-1, spl-3, par-1, ppk-3, acly-2, hpo-27, ints-1, tbc-14, pifk-1A, rde-1, cra-1, zyg-9, hipr-1, ears-1, hum-1, F54B3.1,
pab-1, rde-12, rme-1, daf-2, vps-50, ttc-37, cyld-1, scav-2, mon-2, pod-2, vps-35, eat-6, iars-1, abcf-3, cand-1, cnt-1, mrps-30, F28C1.3, Y39A1A.22, tat-3, rpm-1, phka-1, lpd-3, tars-1, vps-13D,
T24B8.7, tat-5, sec-23, F09E5.10, ZK688.5, ocrl-1, ced-7, trpp-8, dapk-1, vgln-1, snx-13, C15H9.4, ints-2, phkb-1, ego-2, rin-1, fzr-1, egl-45, Y50D7A.8, F55F10.1, T04A8.7, gcn-1, F59E12.16, fbxl-3, tbc-9,
plx-1, rrf-3, B0511.12, tftc-1, fhip-1, dip-2, micu-3, sec-24.1, C28H8.3, ipla-1, dcaf-1, atl-1, hsp-110, gly-7, gap-3, Y54E2A.4, unc-116, hgap-2, catp-6, vps-13A, F55H12.3, dhc-1, pis-1, smg-1, ubr-1,
ogdh-1, sel-2, clu-1, F13D2.1, let-711, cogc-1, eel-1, R148.3, cct-7, hsp-1, sec-16A.1, znfx-1, zyg-8, C56C10.11, cars-1, F22G12.4, mma-1, vps-11, phkg-1, fask-1, F10G7.9, dhhc-7, marc-6, efr-3, Y75B8A.13,
rabx-5, gldi-2, vps-8, cyk-3, fkb-6, vps-15, alkb-8, pitr-1, C34F6.10, cct-6, hsp-6, sec-31, tub-2, tat-1, Y54E10A.11, mtm-10, enpl-1, copb-1, bpl-1, mrck-1, dnbp-1, copg-1, smgl-1, hecd-1
